Organism: Homo sapiens
Source: TFLink, small- and large-scale evidence (part 3 of 4)

Targets, continued:
CLPSL2, CTSO, GZF1, RAB39A, XBP1, PUSL1, PCBP1, INPP5E, PIK3R4, FOXH1, SNURF, ZNF655, GLG1, MOB2, QPRT, SMAP2, RIN2, DNASE2, PIM3, PRR7, CFD, HIBCH, SYNJ2BP, C1orf159, POLDIP3,
TOMM20L, FAM3C, CCDC142, ACP2, PDHA1, CNN3, LMBRD2, ASTE1, RD3, UNC13B, NAV2, MCL1, SRSF11, RHPN1, SAT1, CNP, NEDD1, UBE2J2, CPSF4, GATD1, VANGL2, ZNF831, DEDD, UBXN1, LCOR,
NCOR2, CHD2, PSMD14, OSCAR, NUDT5, DENR, PLXNA3, IRF1, AAGAB, ERI2, AJM1, FAM120A, FEM1C, CEP57L1, PDCD11, GABARAP, EN2, PPP1R12B, SOCS7, DNAH10, ZBTB40, PRRX2, MTMR2, CMTR2, TM7SF3,
RERE, TMEM139, SLC39A10, LMTK2, CFAP99, SHOC2, POGK, DNAJC24, DCXR, CAP2, NAT10, IFT81, SELENOS, ODC1, TM9SF1, VEZT, ZC3H18, ALKBH6, SAMD14, ACP6, DENND6B, TRAF5, NDUFAF7, EXOSC9, SLC25A46,
PCNX4, TMEM53, GNL1, ADAM19, KLF6, TTLL4, DEGS1, ZNF500, ADAMTS16, ZNF568, PCSK5, CFAP161, GLB1L, RBM33, RAB3IL1, SNAI1, IL13RA2, PELO, EXOC6B, PARP4, TRAPPC2B, PHF1, ARF5, TMEM223, ALKBH7,
PKP2, C5orf63, SPSB4, HYKK, UTP3, PHF12, BST2, MAB21L2, IER5, R3HDM4, DBT, TOM1L2, PRMT2, UBE4A, IFT140, METTL25, CORO2A, LLGL1, ATRN, SS18L2, LMO7, RGS7, SEC31A, ZNF260, CEP19,
ZBTB38, ACAP2, NF2, PLGRKT, NFX1, NBPF12, IQSEC1, DTX3L, STK32C, ZFAND1, RTBDN, GRIN1, CENPS, PCDHGC3, CFAP298-TCP10L, H2AC6, FBXW4, STOML2, COX6B2, CMC4, WDR82, SARM1, TOP3A, TTC19, PRDM4,
PTGIR, DGCR2, STX12, PCDH7, THUMPD2, GNB1L, UBE2N, UTP23, MGAT4A, EML5, SFMBT2, DMTN, SAP18, FSTL3, NMRK1, GNAI2, MDN1, PTTG1IP, MISFA, COG3, DHX15, CD320, IKZF2, RPLP1, TRIM35,
CKAP5, NCKIPSD, DLD, FKBP11, SEC22B, TLL2, XKR9, ZNF496, RECQL4, ZNF343, CEP97, GADD45G, HERC3, SLC10A4, ADGRD1, EPHB1, SEMA7A, SLC17A5, SHPRH, TOMM40L, ZNF273, INO80, TBC1D32, DRAXIN, ELP5,
LSM10, CCND2, ENOX2, NEK1, CAMKMT, SERTAD4, SOX5, ATP8B2, TNFAIP1, MAPK8IP3, RBM8A, ALG13, DERL1, DIS3L2, NAA50, ZC3H11D, MARCHF6, PSME4, DRD1, PDE1B, C1QBP, UBE3C, GDAP1, IL5, PRKACB,
CMPK1, SLC40A1, LIG1, APRT, CNTN4, RBP1, EIF2AK1, SMAP1, RCBTB2, TSPAN9, ZSCAN20, SEL1L2, BAD, TMEM181, DCAF6, SSH2, SLX9, NDUFB7, TMEM198, RIC8B, GABRB3, PITPNM1, SLC4A4, G2E3, PHLDB2,
NXN, CHD5, YIF1B, TMEM167A, FBXO42, BAIAP3, LYSMD4, DUSP28, AZI2, CUL5, PPIP5K2, HIPK2, MIMS1, VILL, RALGDS, REEP5, PLAA, PLS1, PCDH1, MCFD2, GTF3C1, SASS6, WNT7A, NPPA, SAMD4A,
LAS1L, SFT2D2, ATP1A3, SLC29A3, CACNB1, ORMDL3, METTL4, KNTC1, TGFBR3, RPL30, ZNF503, MECR, DNAAF6, PBDC1, ST6GALNAC1, WDR74, LTO1, SRSF7, BMP8A, TNK1, ZFYVE1, HIRA, MT2A, KDF1, NAA16,
GPR6, HS3ST5, JAK2, PRRC2B, HOXD1, SHMT2, ZIM2, NOC4L, RRP7A, SLC35B3, CRKL, ITSN1, STAP2, KDM4D, PCK2, USP13, BEND6, PPP3CC, TNKS2, CFLAR, SEC22A, CMKLR2, GMFG, SLC36A4, PABIR2,
NEMP2, RIPPLY2, DOC2B, SSR3, C14orf119, SVIL, TXNL4B, NDUFS5, ZNF527, TTLL11, SIM2, NOL3, TAC1, CELF2, PDPR, HSP90AA1, TEKT1, GAK, SNRPD2, HMGN2, USP12, SORD, QTRT1, DDX25, BMP1,
RAB32, NDUFAF2, EAF1, NARF, PEX11B, SYNE4, SMIM15, HMX3, IKBIP, GNPAT, MARCHF2, SNTG1, ZFP91, TSPAN31, OAZ2, MARS1, TRMT5, UHRF1, SIRT5, PYURF, EXOC3, SPAG9, HDHD3, SAMD13, ARG2,
NT5C1A, EMSY, MDC1, CAMK1D, FKBP7, SACM1L, DUSP14, NUDT4B, AKAP1, CLDND2, TARS2, TDRKH, MTNAP1, MBD6, SENP1, ASCC2, LIN7B, YPEL3, SAP30, EOLA2, REST, PCDHGC5, ABCA2, ADPRHL1, TRAJ7,
CFL1, C1QTNF6, PCED1A, NLE1, ZNF471, NUP88, RALGPS1, CLUH, OSBPL8, RRM2, SIRT3, ZNF354C, AK4, RNPEPL1, MAN1C1, MRPL1, PARVA, SCAF8, CABP1, DRD4, RPL3L, YJU2, IER3, BTN3A2, LRP2,
UBE2V2, EMC1, PFKFB4, KIF1A, NEGR1, ZNF711, PHF19, C12orf71, PPIH, KAT7, GNG10, AQP3, MMS19, PRKAR2B, TYW1B, TTC38, FLRT1, TMED7, SLIT1, RABGGTA, MED6, SPSB2, LINS1, SLC13A5, ACAD8,
SCPEP1, SPR, ADORA2B, KANK3, ARL1, CCNE2, NPAS3, MYO9A, TIGD7, TAF1C, RIBC1, RPS27L, H4C1, C2orf92, RGS10, MYB, HPDL, ERC1, GAS2, ATP5ME, SOBP, CTDNEP1, IRF7, TSPAN11, USP40,
CORO7, C2orf42, POLR2D, ELMO1, FAM86C1P, LMO4, KCNAB2, ZBTB14, NUP54, DPF1, SV2B, MYO1D, BYSL, SKIDA1, MIDEAS, ZNF440, DNAH1, TAX1BP3, PPIL6, CCDC3, WNT9A, NR2C2, ITM2C, FAM124A, PIM2,
SLC67A2, PTDSS2, ADAM9, TP53, PRMT5, HECTD4, HOXD9, MDM4, PFKFB3, CHID1, NUDT3, SMAD5, FBXO17, STK11, OARD1, MIA2, RHPN2, MED28, CLDN3, PRKAG1, PTGER4, ADRA1D, APOBEC3D, PRAME, HSDL2,
S100A4, PCDHB12, UBN1, MAN2A2, GEM, RPL28, TESMIN, TFG, PIH1D1, ZBTB44, CES2, GDAP2, UNC79, ZNF473, KLC1, BTRC, GINS2, NIPA1, MALSU1, TTLL7, SRP72, MSMP, OSBPL3, BTAF1, SURF4,
ETV3, PALS2, SOX11, PHF13, CCDC85A, XRN1, ZEB1, ZNF66, POU3F1, TCF19, PREX2, CDKAL1, CRLF1, INSM2, SNX12, LMBR1, ITGA9, SMPD4, SYPL2, SLC9D1, ZNF611, INAFM2, UBE2L6, PTK2B, OTUD7B,
COG5, GAL3ST2, ARF1, KIAA1143, OGN, PNPLA2, MYH10, SNX32, PISD, FXYD6, RFWD3, PIK3CB, ADAT3, RDH10, WDSUB1, PRKCQ, PXK, ZNF804B, CEP135, RNF40, CDPF1, CNOT7, PRDM5, STK17A, TRPC7,
PKDCC, RABGGTB, PHF20L1, YPEL5, GRIK2, CREB3, MINDY4, MORN1, AVPR2, ZNF232, CBLL1, DLG5, CADM2, CISH, DHRS12, MFSD1, ZNF398, CALM3, CCT8, TAS2R1, DONSON, SEPHS2, GM2A, BNIP2, PPCDC,
RTN4RL2, C17orf67, RAPGEF5, PLD6, CLASP1, TMEM131, CACTIN, SAXO2, RBM15B, TSN, TRMT61B, PTK2, DBI, TACC3, DYNLL1, CDK1, TPRN, GPR146, MSRB3, ZSCAN9, SCAP, MAU2, ZNF341, MED29, C4orf51,
SEC23B, NTNG2, GLT8D2, BEND3, DOCK3, CEP192, MRI1, NAA10, CIC, STXBP2, ACOT11, JKAMP, WRAP73, HSPA8, E2F8, RNF41, CAAP1, SLC44A1, GLDN, COMT, AXIN1, TWF2, ENTPD8, CYC1, HS1BP3,
USP30, GCH1, SSBP4, CPT1A, ADM, SPATA18, ARPC4, GAPDH, CORO1C, AMHR2, MLPH, ZNF584, HAUS8, PBX3, ALYREF, TBC1D2, DERL2, ATG9B, BLOC1S2, PCID2, NMD3, THOC6, SMARCC2, MAMLD1, UBE4B,
NME3, POP7, GBA2, CREB5, GPX4, RSBN1L, POLQ, FAM181B, PSMB4, PDCD10, GTPBP10, SPRING, RDH11, CORO1A, SLC38A12, PLK4, PTPRS, ACTB, ABCD1, ANKHD1, ASAP1, ZNF335, SAFB2, THEM4, EVI5L,
PLPP3, ZDHHC23, GNAS, PARP1, ARID5A, CDC6, RNF6, TULP2, SCAMP2, VKORC1, FAM86B1, WIPF3, GLS2, KCNJ2, EIF2S2, SMARCAD1, MAGED2, LACTB, DENND2A, TRIM7, KDM2B, NDRG2, MOB1B, ATP6V1E1, PPP2R1B,
RASD2, MALT1, LRP6, CCDC34, ZNF441, NMNAT2, SEMA6A, COL1A2, TP53INP1, SNRPF, ANTKMT, VWA7, MUC12, PLEKHA8, EML4, FLII, ACADS, AQP8, ZNF701, CCNG1, FAM161A, MFSD8, NR6A1, NPTX1, ZFAND6,
ZNF142, RAMAC, LRRIQ1, EIF2B4, PIP4K2B, FNDC10, C19orf53, FAXC, RAB40B, ABHD11, YARS1, HELB, PEX19, RSPH3, EIF5, TANGO2, VGF, METRN, SUPT20H, KLHL36, RABL3, LYZ, FARS2, TBPL1, LYPD5,
PRR5, DSCR8, PRKAA1, KRT19, GUSB, CPNE5, CHST10, TOMM6, LHB, C5orf52, HMGCR, TMEM74B, TMA16, FOSL2, PTPN6, GTF2A2, IL12RB2, INTS7, GHDC, MAP3K10, UQCRH, NSMCE3, RHBDL2, MGAT5, DISP2,
SKAP2, POLE3, SLC4A1AP, FSTL5, INTS10, SEC61B, IPO7, ADAMTS12, SF3B3, PIEZO2, CAMLG, AKAP5, UQCC4, FZD7, CFAP410, LEPR, GPR68, SIN3A, ARHGAP4, GET3, PERP, ELOVL4, CIDEB, CDK4, PJA2,
SGPP1, SNAP23, SPICE1, TUBB, ZNF254, PTPRCAP, TMEM267, EPHA7, VMA12, MESD, APBB3, NTRK1, STARD5, OPTN, THAP12, LDHD, ZNF524, STARD9, SLC71A1, RIMKLA, GRAMD1A, CCDC6, CACNA1G, PLSCR3, HSBP1,
ZC3H13, TTC23L, IKBKE, MAPK9, IGFBP7, MID1, THOC1, CHST3, BSN, ACAD11, PPP1R7, EFHD1, RBFA, SNF8, ZFP62, ZNF418, SP110, XRCC2, DUSP10, EIF1AX, DTNBP1, MAPKAP1, HNRNPA3, ARHGAP9, DAAM2,
GATB, ATOX1, GPR161, AP1M1, DNAAF3, CA13, YWHAQ, IL17RC, C3orf52, MYLK3, BBS2, DCAF8, SDHAF2, DNMT3A, EZH2, VANGL1, GIPC1, SPESP1, UHRF2, CXCR6, FBXW5, RALB, RBM6, PRRG2, LIAS,
CDK18, MTA2, SPRTN, PSMB1, RILPL2, SLC25A20, S100Z, RNF224, UBA7, CYP7B1, ZBTB42, ALDH3A2, EPB41L3, BRIP1, NGLY1, MARVELD2, FOSB, NIPAL1, TTC4, HSPH1, IQCB1, TRIM44, B4GALT4, PCGF2, TMEM190,
TSNAX-DISC1, FOXD1, C10orf105, LYL1, PPARGC1A, CCDC50, COA4, BAHD1, MRPS18C, DGKZ, EBNA1BP2, PCSK7, MAPKBP1, GPT2, CCDC40, PAH, PAQR3, ZNF408, MCMBP, AVEN, DEUP1, HEMK2, TBC1D31, PUF60, GPM6B,
CABIN1, REV1, HOMER2, NPR2, HTR7, WWOX, MGA, TMEM253, LRFN3, FAM187A, RNF151, ACER2, MAN2B1, TSHR, TBC1D10A, GALNT9, TBC1D24, B9D1, POLR3A, PRICKLE3, CD8A, APEX2, BBS7, PTGR3, DOCK9,
TENT5C, CMAS, PSMD3, RIOK2, VGLL4, TFPT, LTAP1, PIK3C2A, CASP8, ZNF462, IFI27L2, PRCP, NEK7, ASPDH, GUCY1A2, CACNA1F, PHF21B, DCP1A, DKC1, GTPBP8, SPATS2, INSIG1, IMP4, RAB33A, DLX3,
VCAN, SLC25A15, TK1, HMGN3, GAS2L1, ARIH1, KIF16B, MTCL3, RER1, RIMS4, TRIM9, RPS14, NR4A2, EIF2AK4, LOX, NFIC, HOGA1, CFAP144, PLA2G15, DHDH, SNRPA1, KMT2C, PDCD4, PRICKLE1, C8orf82,
CYP2E1, UBTD1, SLC18B1, ROCK2, CRAT, PARP8, ADRM1, ZNF670-ZNF695, USP34, SLC29A1, ZNF483, OCA2, MON1B, LGMN, KIF3A, SEPTIN9, ZBED6, DNAJB12, TUBA4A, CCNG2, DSC2, DPF2, LIN28B, TPM3, NUSAP1,
TRDMT1, RIC8A, LRRC26, ITGB3BP, DNAI4, EBAG9, ZNF181, XRCC6, UBE2R2, MTMR10, PLOD1, MARCHF9, PDLIM1, HSCB, CX3CL1, DNAAF4, SMIM10L1, ERGIC2, AK9, SFT2D1, RPL11, ZNF846, USP36, INPPL1, GREB1L,
CNOT10, UBXN10, PTMA, CEP63, ZNF484, SRSF3, LPAR1, RCE1, KLHDC4, RXFP3, KIF26A, TMEM47, ZSCAN2, UBE2I, GGCX, PDP1, NAT16, GPSM3, TMEM168, LRFN2, CDR2L, EXOC5, PAM16, METTL16, FIBCD1,
PLA2R1, SFSWAP, MMADHC, CHI3L2, RCAN1, GAS7, ELAVL3, PCGF3, VSTM2A, COX10, PET100, PIN4, SPMIP4, ZNF865, SUCLG2, RBMS1, TMPPE, CREBL2, NDUFC2, FCF1, DVL2, LETMD1, PCSK9, OXLD1, HGD,
KRIT1, RPS16, ZNF565, UBC, GTF2I, ARHGAP33, PYY, FBXO7, WDR5B, NOP16, ZNF730, DCC, ZNF404, DSP, NHLRC4, LRRN3, CLCN2, FAM199X, PPP2R5D, FAM53A, PCK1, VPS52, ITGA11, ZNF559, CHN2,
TIRAP, RDH13, MOGAT3, IL27RA, AGMAT, C11orf21, C10orf53, M6PR, LIN28A, ATE1, TRIM4, RAB13, PDCD5, MRPL14, PSMF1, RAB34, TRIR, SHFL, XRRA1, CNOT9, HAPSTR1, ZNF485, NOLC1, PCDH17, MANF,
SCAI, RNF114, ERH, SMARCA1, ZNF184, TLCD5, USP27X, ZNF287, AREL1, LIN54, ANKRD36C, RAG2, TCEAL5, ALDH5A1, ZBTB34, QSER1, IDI1, DPM2, PIGO, SSR2, B2M, EIF4A3, TUBB3, CFAP276, GALNT2,
EIF3H, AOX1, TBC1D9B, MPZL2, UBE3D, BTG1, EMC8, DSN1, FAM194C, SLBP, UPRT, LIN9, ICAM5, GGH, SPDL1, FAM222B, THOP1, COQ7, NKIRAS1, AMZ1, GATAD1, P2RY11, GABPA, BRD7, PRSS50,
SLC38A1, AFF4, PMAIP1, TTC29, ZMYND8, NDUFA11, POLR1A, CLHC1, RPL22, ZBTB3, ARHGEF6, ELOVL6, UBAP1, METTL23, KRABD4, D2HGDH, XAB2, SH3BP5L, TRAPPC4, CLIP1, ARHGAP22, CERKL, ZNF235, PSMC1, RNF121,
SLCO4A1, FAM110A, MFSD12, PI4KA, UAP1L1, NPHP3, SLC35A1, MCTP2, JRK, VMP1, TRIM56, ZNF549, LAPTM4A, PI4K2B, ZDHHC14, STOM, SYT1, PPP1R9B, ITK, UQCC6, SIL1, VSNL1, PRAG1, AMD1, ATAD2,
EPS15L1, BACE1, FAM217B, PRDX1, RAB12, TAB3, CSMD2, RHOB, DDX51, CCNB1IP1, SDF4, AIFM1, FHIP2B, DUS3L, GATA2, RSPO4, SH3GL1, ERV3-1, ZWILCH, CBX6, SPAG17, ECHDC1, PROSER1, CLIP2, ARL4A,
NES, C10orf67, PLRG1, PRRT1, AXDND1, TENM4, RBM34, LSM5, SPA17, EMILIN1, NUPR1, HPCAL1, AK1, WDR97, AP2A1, ZNF608, NUDT4, IGLV3-27, MYO19, BLCAP, MID1IP1, GRIPAP1, ZNF813, NDC80, DIPK2A,
ZDHHC12, CDH23, IRAK1BP1, CLPTM1L, ENTPD4, CSNK1E, WARS2, C1orf105, CCDC83, MTPAP, NIPA2, WDR35, JPH1, RCOR2, KLHL12, MCF2L2, PPIB, WDR83OS, PLCH1, MFAP1, LAMTOR1, C5orf15, SH3GL3, LIPT1, ROCK1,
ZRSR2, SETD7, NOC3L, CEP350, U2AF2, ZNF778, SMPD3, PIK3AP1, BMF, RTCA, INF2, DUSP18, SLC19A3, NCAPD2, JADE1, FKBP14, RXRB, EIF3M, ZNF71, ATP6V1A, SCN7A, C6orf62, MED31, FAAP20, AKR7A2,
CHSY1, PAX5, SETD5, MEPCE, EIF4H, WDR41, TMEM135, CACNB3, RRP12, RAB11A, BHLHA9, OCC1, C12orf43, STAT5B, RYR3, RRAS, ATP5PD, GGA1, PTGR2, PRDX6, PIBF1, FKBP8, FBXW11, POLD1, SH3D19,
ADNP, ARSB, AAMP, CPVL, VPS8, CLN8, ODF2, MKNK2, EPB41L4A, PLEKHH2, BAZ2A, H2BC5, MRPL28, WDR20, CYB5R5, DCLRE1A, CYB5R1, FCMR, SATB1, POLR2F, IDH3A, HEATR5A, SLC35B1, DNAI1, RUNDC1,
DNAAF9, DMKN, TSPO, NCKAP1, RAB3A, CCDC59, CARINH, TMEM232, POC5, COL6A2, TENT4A, MISO1, CSE1L, ANKS1A, YTHDC2, CCDC93, ITIH1, LZTS2, ATXN7L1, DNAJC10, TMEM105, GAREM2, FAM8A1, MAPRE1, PACRG,
KLHL21, KIF5A, CYP11A1, NFYC, SYT4, ICAM1, SND1, TOMM40, UBXN11, ZNF830, CEBPG, CRBN, SUMF1, FAR1, YIPF6, ATG10, H2BC15, RNF227, DUSP6, ETNK1, METTL26, RPS4X, SLC14A2, MMACHC, TESC,
FNDC9, ANKEF1, EHD2, MIB1, SLC39A8, NUP35, ETFDH, MRPL11, GAD2, RIIAD1, ANKRD26, PLCD1, ZNF844, SLC35A5, B9D2, C17orf75, PLA2G6, DPYSL5, TAPBP, ZNF23, ZNF875, GFM1, RPS19, DLX6, AGO4,
SLC35E2B, MIPEP, PM20D1, C11orf91, TRAJ49, ADD2, TRMT2A, EXOSC4, FAM162A, CAVIN3, CCDC85C, MLH3, PXN, DYNLT5, NCOA5, GPR107, PHKB, PABIR1, HNRNPR, ZNF175, PRR34, BNIP3, URGCP-MRPS24, OST4, LARP1B,
BACH2, PHC1, TRMT44, DLG3, STRN4, HRC, HRAS, RGL2, MBLAC1, NSMCE2, ZFAND3, ASMTL, PCDH8, MNAT1, SERPINB1, TMTC2, GSTZ1, ENTREP2, SNX3, PSMB2, CAPN14, RBM45, PIP4K2C, TTC39C, BICD2,
DYNC2LI1, TBL1XR1, PLEKHA7, INPP5B, ZNF79, KDM5A, SETDB2, CREB3L2, GINM1, INTS12, TPRA1, ADRA2A, SFRP1, ZFPM2, DECR1, FANCE, IL3RA, DNAJC21, CIMIP5, ZNF610, ADAMTS3, ZNF621, ZNF250, PINK1, ST6GALNAC5,
MVP, CYB561D1, SLC46A1, PDCD2L, POLR2E, ESYT3, YIPF5, ZMAT4, NRL, TMEM67, RPL7A, FPGS, TCF25, DOLK, PHLDA2, TMEM145, THRA, RBM48, TRIM41, GFOD1, PIERCE1, C3, PREP, LDLRAP1, HIKESHI,
PPP1R3C, SLC7A14, DOT1L, ACIN1, PPP3CB, ACHE, B4GALNT3, MYPOP, SNX18, TGFBR1, VRK3, ARID3C, ITPKB, ZBTB48, MUC3A, CNOT6, POLG, KEAP1, CABLES1, NT5DC1, PIWIL4, PLPPR1, DDAH1, NDUFAF6, SPON2,
EPHA8, FAHD1, TSEN15, TMEFF1, ECI1, ZNF438, LRRFIP2, NDUFA13, MARK3, NUP50, NUP37, RCN1, OTUD1, LIG3, TWNK, SLC30A7, TBC1D15, EHD3, EFCAB7, NFAM1, IL6R, DCUN1D2, ZNF827, PPP1R37, NPIPB2,
DYDC2, FSCN1, MBD3L1, ROR2, DYNC1I2, C5orf24, BLZF1, DPH7, DFFA, WDPCP, NAGK, ZNF726, MCOLN1, WNT10A, CDC7, PLCB3, JADE2, GEMIN6, DCAF11, PFN4, PRELID3B, TDG, HK2, ATP5PF, PHLDA3,
ZNF664, PFKM, SRGAP2, TGFBI, TICRR, TBL3, MXRA7, CDK5RAP2, KCNN3, NEDD8, QPCTL, PLCD4, HTR3A, LAMB3, OGA, CDK5R2, BAMBI, XKR7, SMNDC1, GDPD1, RPH3AL, DNTTIP1, G3BP1, MKRN2, DDX46,
DCAF1, TAF1D, OSBP, EFNA4, CABCOCO1, YIPF7, ZNF148, PTPRN2, RRP1B, SYMPK, STEAP3, SLC35C1, MYCBP, PTCD2, ADAMTS14, PDE2A, FNDC3A, RBM3, ATP2B3, SPATA13, PPP1R26, DCTPP1, SIRT6, LYSMD2, SLC32A1,
PGAM1, YIPF2, PCNX2, ZNF724, UBE2M, TENT4B, SPTBN1, NCCRP1, DBN1, C6orf89, HYAL3, SLC25A27, RHOQ, RPS6KA1, NDUFB5, HPRT1, LSM4, B4GALT1, LPIN3, DCTN4, TMEM203, SYDE1, CITED4, POU6F1, F2RL3,
VRK1, UCP1, NOL4L, ZNF816, BLOC1S4, SORBS3, RNF214, SIAE, IFT74, EIF1AD, PEBP4, ACTL6A, NKAIN4, ZC3H7A, CHPF2, ZNF707, TNK2, NCOA4, RHOA, VPS28, SKI, DPY19L4, SMOC1, CFAP53, POLE,
RPL26L1, EVC, CASP2, SH3BGR, TAF1, RHOJ, GLI4, SLC2A13, USP21, ARHGAP44, FBRSL1, TBX5, TMEM51, CA14, NTAQ1, JPH4, MANBA, ULBP1, ANKS3, SMIM5, SYBU, AQP11, SHC3, CCDC38, C2CD3,
NPFF, PKIA, NOXO1, EPOR, UNC45A, HSPE1-MOB4, HSBP1L1, FAM50B, CCDC61, NCLN, SLC17A9, FBXO8, COPB2, CP, WDR45, TATDN3, MRPL34, NUDT2, TPD52, PEX6, XRCC4, DAZAP1, TBX18, XKR4, ATOSB,
C1orf35, SELENOT, TCIRG1, EHMT2, AGFG1, PMEL, MAD2L1, SLC4A11, DYRK2, AHCYL2, EEF1A1, FBLL1, TSG101, FMR1, LRATD2, EIF2B2, BCDIN3D, GTF3C3, APOO, COXFA4, KCNQ1, HRK, PER3, LRBA, DOK1,
TSPAN12, OTUB1, SLC25A14, THAP5, SERINC5, H6PD, HOXA5, ARF6, RPL14, SOX12, BTD, HSPB6, PAAF1, EP400, SHISA4, ZBED11, PPA2, TAOK3, PLEK2, NEK11, MRPS24, TPI1, TFR2, ZNF512B, DPP6,
SMIM29, TP53I3, NDST1, TOM1, TBC1D23, GFER, CDS2, NBEA, SPAG4, ENKUR, CSNK2A1, NUP93, C15orf40, PLD2, ABCA5, TAF9, CDC50A, TFDP1, OSBPL2, MAP7D1, DUT, C1orf198, HSD17B4, TIPRL, MTHFR,
PKIG, CHERP, ZNF596, NDFIP1, ATP6V1E2, ZMAT5, PLPPR2, DNAH2, GPAT3, GNPTAB, IRF9, ARHGEF4, ZNF493, TTPAL, ESRRA, SMYD2, SACS, ARHGEF28, SEZ6L2, LZTFL1, WASF1, UNC80, H2BC21, SPATA20, GPR137C,
GNA12, SOWAHC, GNAI3, EXOC3L4, ST8SIA6, ETHE1, ADRA2B, MTHFS, SLC38A8, RHOBTB3, ZFP64, TAF7, TOR3A, BABAM2, TPX2, RPS26, AGBL3, CDIN1, SLC7A6, MCM7, ZNRD2, KLF3, TMEM263, MAGOHB, CNOT8,
ARL5A, CNNM4, ADAMTS7, ISM2, MPST, DPH1, TBCC, MMUT, PI4K2A, NUP42, CDCA8, HSPA14, GPR85, WWC3, CCDC24, PFAS, NUDT16L1, NCBP1, PKN3, POLD4, PTPRR, ARMC9, HEY1, SPRY1, NRF1,
ZIC1, MEX3B, RNPS1, ARMH4, NCBP2L, POU2F2, MARCHF10, CPNE2, COX5B, VASH1, SESTD1, GEMIN7, RASGRP2, LRP5L, SLC30A5, CSNK1D, CCDC69, CSTF1, SORL1, PTBP2, SYT5, SMIM26, MTA1, KCNJ11, EYS,
MIER1, STN1, ZNF526, ADAMTS9, DAB2, ZCCHC4, UBE2T, ACSF2, HMGCL, IFT22, MAB21L1, MRPS9, NKAIN2, TIGD2, ACBD3, ZDHHC2, DAXX, EDEM2, REX1BD, ABHD15, GGN, CYFIP1, STAG3, FLVCR2, DLG1,
ESRP2, C9orf43, MARCKSL1, SRD5A3, ORC1, NLGN2, DOCK10, TBC1D5, SUSD4, SFTPC, RPL35, ORC3, MATCAP2, WASHC4, KLHL9, SP9, EMX1, SNRPD1, NEFH, SERP1, GXYLT2, ZFP28, TLCD2, ZDHHC22, FCHSD2,
ZNF837, ALKAL1, H2AJ, RAB7A, PLEKHG3, FSD1L, COLEC11, GLB1, CCNO, RPS6KB2, SHLD2, FAM107A, QDPR, UBE2Z, CREG2, NIN, MACIR, RPL10A, R3HDM1, MAPDA, PRSS35, CDH2, ACVRL1, USP51, IL40,
IFT25, RAB11FIP5, AAR2, MOB3B, STRA6, DDX27, LDHA, NAPB, NUB1, EPHA4, DCTN1, RPS12, RPL41, WAS, PTCHD1, TSNARE1, TATDN2, YAP1, ZNF197, TTC21A, WDR47, TLCD4-RWDD3, TNFAIP3, DIP2B, TMEM183A,
ARAP3, PTCHD4, RANGRF, HERC4, FGF2, ELL3, VPS50, TOP1, DZIP1, MEMO1, CARMIL2, SNX14, CXCR4, CCDC117, PGK1, MXD4, TMEM71, SLC35F3, MAML1, RBM27, STIL, DACH1, MRTO4, MRPS12, COMMD4,
GOLPH3L, MICU2, NLRC5, MTFR1, JAK1, ZNF446, ATXN7L3, CDC37L1, VPS9D1, DDX54, GNG5, TSPAN5, VPS33B, PDXDC1, PNPLA7, IQGAP3, SLC35B4, DUSP23, SURF2, GPATCH8, TMEM39B, PARP16, MPLKIP, MCRIP2, GTPBP6,
TFE3, RASGRF1, PDE4B, NOP58, METTL3, VAV1, TBCA, COL1A1, FRAS1, DCAF12, SLC4A2, UTP18, ACTN2, TEF, CFAP126, EIF2A, CENPI, SLC26A6, FBXL18, CAND2, KCNMB4, KRT7, TMEM38A, SMIM10L2A, C11orf97,
LRP5, SIX2, TBL2, EIF3J, RBM42, CLDN1, GANC, PEX14, DEPDC1B, ISG20L2, COQ3, IFT20, EPHB4, ARHGEF37, HIRIP3, ZNF700, DEF6, SEC11A, HNRNPC, MST1R, ZSCAN16, SLC37A3, DRAM1, PLEKHA6, GNG3,
STX16, PDE7A, ZNF229, NCSTN, EMP2, GPR37L1, TMEFF2, HIC1, CETN2, JPT1, C1QL1, TBC1D4, RAP2B, CDCA7, NCAPD3, PRMT7, EXOC4, PRKAR1B, CASKIN2, TEDC1, KCTD16, PTPN21, KLF5, PURG, TRABD2B,
RPL21, KRT17, CAMK1, UXT, RAD51AP1, NICOL1, ELOVL1, GAST, TENT5A, IPMK, CIMAP1C, ZNF517, SERBP1, FEZ1, STAG2, KCNK3, STBD1, CDC42EP5, RPS15A, SLIRP, SOCS4, NPC2, SEMA4C, THAP6, MTDH,
TMEM108, GSTM2, CTXN2, CTPS2, RRAGB, CAPRIN1, CASP6, TCERG1L, VWC2, RASA2, DHH, PFKP, OTUD5, TBC1D10C, LDLR, EI24, ADAMTS10, ABTB1, RC3H2, ENPP1, ARCN1, AATF, FOXA2, IGSF11, ANO3,
UROD, ODR4, ARRDC3, ACTR5, ZDHHC15, PGCKA1, SEMA6D, ADAMTS17, TRIM69, FBXL17, SHPK, GVQW3, NR4A3, RBL2, CBLN1, CLPB, PSAP, CAMKK1, DIDO1, UNC5B, STARD7, MGAT2, KPNA3, FLT3LG, TOMM20,
ADARB1, RTL5, NFXL1, NIPSNAP3A, FAM13C, SNX22, ENO4, ZNF488, GMDS, RPL3, CTTNBP2NL, TRAF2, CNTN2, TMEM68, PCDHB6, ERO1A, MRPL16, TRNP1, NDUFB6, C19orf44, PFDN1, LASP1, SLC41A1, CHCHD3, FBXO44,
BBS12, RNF169, TMX4, FAM117A, CHRM3, PRKD2, TFAP2B, TXNDC12, EFHD2, ATF5, FCHO2, FLNC, SCT, LENG1, CHORDC1, PROSER2, CISD1, RNF19B, FGGY, TAS2R14, AHSA2P, IFNAR1, PCMTD1, H2BC13, MANSC1,
GDPGP1, E2F3, CPED1, PRC1, DCUN1D1, GPATCH3, PPIL2, SNTB2, ZNF25, MXD3, ZFP69B, TBX21, TAF5, PAFAH1B1, ENC1, HDAC3, OSGIN2, ADH5, TDRD7, DYNLT1, SFPQ, SLC60A1, TCP11L1, BCO2, PNPLA8,
TSEN2, RNF24, CD37, CEMIP, FAM227A, DORIP1, RSPH1, CCSER1, LMCD1, MRPL18, B3GNT4, CBY1, EFHC1, SANBR, PDSS1, SPRED1, INO80D, DIPK1A, CDKN2AIP, NKD1, TUBGCP4, LSM14A, SREBF2, FOXP1, ZCCHC10,
UBALD1, CCNP, SNAPC5, USP18, PRPF6, SSC5D, SIDT2, POU4F1, RC3H1, SGK1, APOOL, TRAJ31, TRIM11, TCEA2, CNRIP1, ITSN2, EVC2, SLK, IFT122, H1-10, RNF113A, CFAP298, SERINC3, DNMBP, PODXL2,
FTO, LEF1, VWA5B1, URB2, SF3B6, VTI1A, SDHAF3, PDK4, ARHGEF40, TTC16, MYL12B, CUL9, NOVA2, GABRA5, TNKS, SELENOF, CALD1, TIGAR, MYOM2, UTRN, HAS3, MADCAM1, SCD5, GHR, ANKDD1A,
ZNF776, MMP24OS, FOXRED1, PHAX, SPIN2B, CIAO3, AZIN2, BAX, CYP26A1, SPOP, GON4L, MAP4K4, NRP2, TUB, AAK1, PINLYP, RAF1, RAP2C, FIS1, TMF1, COPS7B, CCNH, WDR48, ATP13A2, FASTK,
CCDC120, CFAP43, ZRANB3, ACLY, PALB2, ERI3, GRB10, STIM1, C2, SOCS3, SPPL2A, ZHX1, TULP4, MICAL3, RPL4, CHCHD10, PTPA, HS6ST1, CAMK2N2, FDX2, AARSD1, CCDC77, STX4, RAP1GAP2, PGRMC1,
GPHRB, DYRK3, CATSPERD, TSSK3, KHDRBS1, TBC1D10B, TMEM101, GPX3, TMEM160, DPCD, BET1L, FASTKD5, CDK20, ARHGAP5, CPEB2, U2SURP, YWHAB, BMS1, ZNF391, CNPY4, RWDD2A, ABHD4, PEX11A, NUDT16, CFAP97D1,
TUBGCP3, OBSL1, CFDP1, DCDC2, ZC2HC1C, C12orf76, TTLL12, LSM1, COQ6, PFKL, PON3, TTC9C, TYMS, CDT1, RBM25, DLEC1, SH3BP1, VCPKMT, ANKRD2, SPACA9, SDCCAG8, PPP2R5C, RMI1, SAAL1, CENPF,
MCM4, CC2D2A, DYM, FBXL2, CATSPERT, CSRNP3, FAM241B, SMAD7, DPM1, MLF2, YOD1, AGPAT4, RBM17, MRPS25, NAP1L5, PSMD1, MROH1, CCNT1, UTP15, CENPW, TSPYL2, DLAT, SHISA3, RRAGC, SPEF1,
MICALL1, DBP, TUBB4B, WWC2, DDR2, PRPF8, S100A11, CEBPD, PLCL1, TMX3, PAOX, CCL27, DAD1, BORCS8, GRHL1, CARMIL3, CNOT11, METTL27, PPP3CA, ARAP1, SPIN3, DCAKD, MAPKAPK3, ANKRD13C-DT, PBRM1,
PEF1, FBXO24, MICU1, CAPN12, FBXO25, ACYP1, CYP4V2, DUSP4, EMC9, PHF8, WDR53, AFDN, SLC25A38, PKD2, PURB, KRI1, ERCC8, SLC22A15, SAMD5, KMT2B, PLCXD2, CMTM8, PRR15, CHD1L, CNNM2,
R3HCC1, SLITRK1, MAEL, RPL24, SAC3D1, MIER3, COL25A1, WEE1, GAB2, CXXC5, PMS1, TMEM248, GAR1, ARL8B, ADPRS, TEX14, CACNA1E, SLC61A1, MFF, SOX18, PACSIN2, AFG2B, ZFAND2A, ASXL3, PRDM2,
HPS3, C2orf81, RP9, EXOC1L, GLRX2, TXNIP, TTLL6, ZNF2, NPC1L1, DTNA, FOXA3, RUVBL2, SPHK1, ZNF439, WDR90, ZNF165, NCBP3, PABPC4, KIF2C, ZNF365, KCNMA1, BECN1, CIB1, GFRA1, RTF2,
CIB2, HAAO, SDHA, MTMR3, RNF13, PPP4R3A, CLN6, TMEM217, GPR176, PLXNA2, DENND11, MLF1, EFCAB12, ERGIC3, SLC27A1, ILF3, MFAP4, ZMYM6, LSM14B, TRAF3, CISD3, KIF15, FAM219B, DEPDC5, DPP9,
CCDC92, FBXO46, PACSIN1, ARMH3, AK6, NWD2, PHF6, YBEY, NAT9, LRRC37B, EMC6, RBFOX2, CNOT4, ENY2, ENAH, GYS1, P2RY2, VAMP8, AHNAK2, LACTB2, CLBA1, TCOF1, CCDC186, PHAF1, GAS2L3,
SLAMF1, RAD18, MPND, SYT8, USP47, NSMCE1, COPS7A, C2CD2L, BDP1, HM13, SSU72, MRPL44, PPIL1, SLC25A35, DNLZ, FOXN4, LEPROT, ADRA1A, ARPIN, MED12, NDE1, KIF5B, PHTF2, KCNA3, KIAA0753,
CERS5, CRTC3, HOXB5, FREM2, OAS3, BCL3, RWDD4, ZBTB22, THBS2, TBC1D8, ZNF852, ZNF721, TXLNA, SGCE, SULT1A2, SLC23A3, TBCB, AP4E1, VIPAS39, ECT2, ABCC12, CHRM5, FGFR3, AKAP6, MTHFD1L,
MRTFA, TMEM184B, PCNP, ZFP2, GRB2, POLR3F, PHETA2, RAB1B, KAT14, GPATCH4, TGS1, OR51S1, RFXANK, GPHRA, PPP2R5A, ETFA, POMGNT2, PAG1, BRD3OS, SHOX2, STOX1, MAP4, CSF2RA, CXCL2, ZSCAN29,
SLC20A2, HNRNPM, CCNE1, TMEM132E, ABHD2, DCLRE1C, PTGER1, ZNF256, CIMAP3, MSI1, NF1, CACUL1, TMEM221, SPRED2, WNK1, FN1, MPC1, PSMC2, RNF170, TSPAN17, CEBPZ, BRD3, ACTL6B, HMMR, SLC12A2,
PSMD5, HLX, PUS7, ZNF76, TRAPPC10, SLC25A32, ZNF275, BAHCC1, CCNK, BAG4, PLEKHA5, SPECC1L, IBTK, TFDP2, FZD3, PHGDH, SKP2, KHSRP, LIX1L, BCAS3, CERCAM, PHC3, RGS7BP, ADAMTSL4, PCF11,
ADGRL2, ORC4, FTCD, PLEKHM2, TNPO1, MLNR, ANKRD27, CASKIN1, PTPRK, PHLPP2, DNA2, PARD6A, SBDS, ZDHHC20, DPYSL2, IDH2, PUM2, GSPT1, TMC8, PTGES3L, DYRK1B, MGAT1, PDCL, PDK1, FOXJ3,
SPC24, EEA1, ZNF30, PRLHR, MTARC1, CENPT, C1QL2, MAN2C1, INTS3, C16orf54, ABHD16A, TOB1, MAD2L2, PFDN5, MCTP1, PES1, RGL1, BMPR2, CLASRP, FYRD1, TMEM268, CNKSR3, SPAG7, FBXW7, SYT13,
C4orf46, ZYG11A, CYB5B, SKIL, ARL2-SNX15, EPB42, ETS2, ASB1, HSPE1, PATL2, LONP1, RBM15, ASB7, FMN2, TRIM39, BIN1, SGMS1, TEPSIN, CYP4F3, THOC7, CPSF7, BRINP2, SARS2, FGFR2, ARHGAP12,
HOATZ, NAXE, FAF2, C8orf58, CDC42EP1, DTX4, CCSAP, PIK3CA, LYSMD3, TMEM256, BCL11A, GPR162, STUB1, CDKL2, TUT4, ESAM, EIF4G2, MAPK1, HHEX, CRISPLD2, ADAMTSL1, BIVM, USP15, F11R, GRINA,
MDM2, HOXA4, TRAM1L1, KLHL38, ZBTB41, CSTF2T, LYPD6, SPINDOC, NOL12, PRR11, NCK2, TUBB4A, MYL6, EML3, FAM89B, MTRF1, ANP32A, DAO, RAC3, ESD, KLHL29, GDF6, ILKAP, ERCC1, ZBTB37,
TMEM121, EXD2, MACROH2A1, NUP85, ELOF1, TARBP2, IARS1, MTR, PARP10, CBX4, FOXB2, FBXO31, PRPF38A, AP2M1, LETM2, MTHFSD, RABL2A, DDHD1, LARP6, AXL, MAP3K4, EEIG1, RRN3, CDK8, AP5B1,
SRP68, KDM3B, KXD1, PITPNC1, MYBBP1A, SETD1A, ZNF180, SNX15, TNRC6A, NMT1, ZDBF2, RAD51D, SNX7, POGLUT1, AEN, TMEM182, FAHD2A, PEX11G, GK5, PDCL3, HAL, RBAK, MSC, DCUN1D4, ZNF487,
ZNF514, CCNB2, IRS1, COLGALT1, ATG2B, ZNF324, NGEF, ACTMAP, PPFIBP1, ETFB, KIAA0319L, DIAPH3, KLF13, WBP1, SLC35D4, BCAT1, DRAM2, ZNF518A, IGSF3, SLC25A28, MAGEF1, SLC29A2, UAP1, CMSS1, GPKOW,
GORASP1, ZSCAN21, WNT10B, MTCH1, HAUS1, TMCC3, COX7A2L, LSR, FAM135A, MOCS1, HGS, ATL2, CBX2, PGBD1, SPHK2, NCOA1, STK32B, C11orf96, NXT1, DUSP15, DNAJC22, CNPY3, MARF1, WDR38, BMP6,
GNG8, RBM20, VWA3A, LATS1, NUFIP1, ALG10B, DBF4, CPT2, RUFY3, GAREM1, ZNF502, POLR1D, STEAP1, DLL4, MRPL52, MND1, DIS3L, SLC18A1, STK40, CHPT1, UBE2W, ZFP30, GPS1, URB1, COX7B,
ZNF566, STK26, AP3M1, ELOVL2, ZNF276, GTPBP4, SMIM7, DET1, MARK1, DFFB, MRPL50, WASHC2C, CPS1, POLR2K, DHX30, PITX3, IRAK1, NBPF15, ANK1, ITGA2, SPRY4, TIMCC, CFAP36, CYFIP2, PLSCR1,
CDK2, IGFBP1, LARS2, VPS72, MACO1, DGKI, SSTR2, MRM3, ITGA5, NRXN3, CAD, SLC39A6, DSCAM, SLC1A5, PTPDC1, XPC, ARHGDIA, C5AR1, PGS1, TAF6L, ANAPC16, SLC25A11, GNS, SEMA4F, ADGRF2P,
CFAP251, COPZ1, FOXG1, CHMP3, LRRC3B, WDR12, PANO1, RPL36A-HNRNPH2, POLR3K, CPNE4, TIAM1, INPP5F, ATP2B4, NBPF3, ASXL2, MAPK6, ABITRAM, AURKB, CEP162, PTGR1, DGKE, CCDC71L, ETAA1, ZNF589, MRPS18B,
TANC1, DBF4B, MYBL1, ZNF540, TJP1, NRG2, SERPINA6, SORT1, ASB8, SYT17, CCDC25, SLC35D3, GMPPA, NCR3LG1, RTTN, UTP25, PEG10, TCF15, ORAI2, IL17RA, SUDS3, PSME3, GDF11, DNAJB8, SLC22A31

Transcription factor: MXI1 (MAX interactor 1, dimerization protein)
